# GPI-anchor transamidase activity

Organism: Dictyostelium discoideum
Source: Gene Ontology annotations
Aspect: molecular function
Evidence codes: IBA biological aspect of ancestor; IEA electronic annotation

Catalysis of the formation of the linkage between a protein and a glycosylphosphatidylinositol anchor. The reaction probably occurs by subjecting a peptide bond to nucleophilic attack by the amino group of ethanolamine-GPI, transferring the protein from a signal peptide to the GPI anchor.

Genes annotated directly (1):
- pigK (phosphatidylinositol glycan, class K): enables, IEA; IBA

Identifier: GO:0003923
Parent terms: is a cysteine-type endopeptidase activity; is a transferase activity, transferring nitrogenous groups
